Transcription factor: ZNF770 (zinc finger protein 770)
Species: Homo sapiens
Database: ChEA3 tissue library, osteoblast
Content: genes co-expressed with the factor in samples of this tissue

Co-expressed genes (300):
ZNF260, PPP2R5E, RAD17, SENP6, UBE3A, CEBPG, ZNF146, SIKE1, LATS1, ZNF569, XPOT, EXOC5, ZNF518A, GTF2A1, ELMOD2, PIBF1, PHF20L1, PTAR1, FAR1, ICE1, PLEKHA8, TMX3, SLC30A9, CASD1, SMARCAD1,
ZBTB11, CUL5, CEP290, AKAP11, MTX3, TMEM209, ODR4, CGGBP1, DNAJB14, PPP4R3B, ZC2HC1A, HSPA13, RAB6A, UFL1, RPS6KB1, KMT5B, RBAK, KLHDC10, RAB10, KLHL28, ZNF322, DCUN1D4, PUM2, CAMSAP2, CSNK1G3,
EPRS1, BAG5, ZFP1, RSPRY1, THUMPD1, URI1, MEX3C, UGGT2, ZMYND11, SRGAP2C, AGPS, BMPR2, ZNF25, TUBE1, MARCHF7, MAP3K2, ATF2, PGGT1B, CCNT2, FAM220A, MTMR9, ALG10B, ZNF420, ZMYM4, CLCN3,
RBM41, PDS5A, GAREM1, GUF1, ZNF84, ASNS, ZNF148, ZNF623, TRAPPC6B, SOS2, TRMT5, SCAF11, PDZD8, CASK, TWF1, KLHL9, SLC39A6, BCAT1, HCFC2, UBE2Q2, EPC2, TRIP11, ZNF507, PPP4R3A, GNPDA2,
NIPBL, ZNF24, IBTK, PDIK1L, HOOK3, TNKS2, ZNF12, WAC, USP47, TAOK1, SPOPL, LTN1, STAM2, KIAA0232, RHOT1, ZKSCAN2, TASOR2, IMPACT, WDR41, PPP4R2, ATG4C, KDM7A, GNA13, MAP9, AZIN1,
TET2, ZBTB6, NEMF, USO1, ARID4B, ZNF644, ZFP69, PTP4A1, BRAF, DPY19L3, ZNF354C, CYP2R1, ZBTB14, SLK, SKIL, RAB3GAP2, FBXL3, CBLL1, MTDH, ZFYVE16, BNIP2, GPBP1L1, GZF1, CEP120, SLC30A5,
CLOCK, ZBTB35, COG5, ZFR, CMTR2, TRMT13, SOS1, ZNF112, KIF1B, CLIP1, TM9SF2, POT1, COL5A1, ZFP62, JRKL, ZNF197, METTL4, SLC25A36, LONRF1, PPM1A, FBXO11, PBRM1, THAP5, AP5M1, BMI1,
GPX8, SOCS6, ZMYM5, TRIQK, BTBD7, GNPAT, CDC42SE2, SRPK2, ALKBH8, CREB1, ZXDB, WDR47, BRD10, MFSD8, RP11-113D6.10, MMGT1, LMBRD2, HIPK1, MED13, HOMER1, LCA5, CDC73, ZMPSTE24, RIMOC1, ARMC8,
DESI2, SLC30A6, PAFAH1B1, PRKACB, ZDHHC21, TENT4B, HECTD2, GPATCH2L, BPTF, ZNF41, TCEA1, NUFIP2, ARID2, GNAQ, MYNN, WWP1, MAP4K5, TRIM13, CDC42BPA, RBM12B, S100PBP, CILK1, LRRC37BP1, SPRED1, MACO1,
RGPD6, CUL3, IREB2, FER, MARCHF1, MAPK6, ATAD1, RBM26, UBTD2, TARS1, ZNF134, LPGAT1, BCLAF1, SETD2, TM9SF3, ANKRD26, DNAJC10, RAPGEF2, CFAP97, DPP8, TRAPPC11, ZMYM2, APOOL, TRUB1, KRAS,
ZNF800, AMMECR1L, TMEM181, CHD9, DICER1, TMTC3, ZNF189, KMT2A, ZBTB41, FNDC3B, ZHX1, AFF4, PABIR1, GNB4, ZNF181, PSAT1, CCDC47, CXXC5, CCDC174, RDX, TMED7, ZBED8L, GPR180, CHM, PJA2,
TASOR, ZBTB1, ATF6, PTPN4, RNF217, RALGAPB, BTBD1, DIS3, ZNF252P, MANEA, MORC3, TMEM167A, FBXO28, TMF1, RAD50, CCDC6, RNF19A, CRYBG3, NHLRC2, PARG, GABPA, WNK3, PICALM, FBXO30, SPAST
